Hypomethioninemia
Homo sapiens, Human Phenotype Ontology gene annotations

A decreased concentration of methionine in the blood.

Identifier: HP:0003658
Synonyms: Decreased plasma methionine; Decreased serum methionine
Parent terms: is a Abnormal circulating methionine concentration

Genes with this phenotype in their diseases (8):
- ABCD4 (ATP binding cassette subfamily D member 4): methylmalonic acidemia with homocystinuria, type cblJ (OMIM:614857, 1/2)
- LMBRD1 (LMBR1 domain containing 1): Methylmalonic acidemia with homocystinuria type cblF (ORPHA:79284)
- MMACHC (metabolism of cobalamin associated C): Methylmalonic acidemia with homocystinuria, type cblC (ORPHA:79282, occasional); methylmalonic aciduria and homocystinuria type cblC (OMIM:277400, 1/3)
- MMADHC (metabolism of cobalamin associated D): Homocystinuria-megaloblastic anemia cblD type (OMIM:620952, 2/2); methylmalonic aciduria and homocystinuria type cblD (OMIM:277410)
- MTHFR (methylenetetrahydrofolate reductase): Homocystinuria due to methylene tetrahydrofolate reductase deficiency (ORPHA:395, frequent)
- MTR (5-methyltetrahydrofolate-homocysteine methyltransferase): methylcobalamin deficiency type cblG (OMIM:250940, 5/5)
- MTRR (5-methyltetrahydrofolate-homocysteine methyltransferase reductase): methylcobalamin deficiency type cblE (OMIM:236270, 1/2); Methylcobalamin deficiency type cblE (ORPHA:2169, frequent)
- PRDX1 (peroxiredoxin 1): methylmalonic aciduria and homocystinuria type cblC (OMIM:277400, 1/3)
